# PMC2806370-1755-8794-2-71-S6.XLS-Supplemetal Table 6 63 Overlap-63 Gene Overlap Between NOSE Gene Set And BOQUEST CD31PLUS VS CD31MINUS DN Gene Set From MSigDB

Organism: Homo sapiens
Source: Enrichr library Rummagene signatures
Set type: gene sets mined from supplementary tables of open-access papers
Resource: https://rummagene.com/

Labelled down (67):
- ABCA8 (ATP binding cassette subfamily A member 8)
- ABI3BP (ABI family member 3 binding protein)
- ADH1A (alcohol dehydrogenase 1A (class I), alpha polypeptide)
- ADH1B (alcohol dehydrogenase 1B (class I), beta polypeptide)
- ADH1C (alcohol dehydrogenase 1C (class I), gamma polypeptide)
- AKR1C1 (aldo-keto reductase family 1 member C1)
- AKR1C2 (aldo-keto reductase family 1 member C2)
- AKR1C3 (aldo-keto reductase family 1 member C3)
- AKR1C4 (aldo-keto reductase family 1 member C4)
- ALDH1A1 (aldehyde dehydrogenase 1 family member A1)
- AOX1 (aldehyde oxidase 1)
- C7 (complement C7)
- CD302 (CD302 molecule)
- CDH11 (cadherin 11)
- CDO1 (cysteine dioxygenase type 1)
- CELF2 (CUGBP Elav-like family member 2)
- CFH (complement factor H)
- CHRDL1 (chordin like 1)
- COL14A1 (collagen type XIV alpha 1 chain)
- COL3A1 (collagen type III alpha 1 chain)
- COLEC12 (collectin subfamily member 12)
- CYBRD1 (cytochrome b reductase 1)
- DCN (decorin)
- DSE (dermatan sulfate epimerase)
- ECM2 (extracellular matrix protein 2)
- EFEMP1 (EGF-like fibulin extracellular matrix protein 1)
- FLRT2 (fibronectin leucine rich transmembrane protein 2)
- FZD7 (frizzled class receptor 7)
- GAS1 (growth arrest specific 1)
- GFPT2 (glutamine--fructose-6-phosphate transaminase 2)
- GLT8D2 (glycosyltransferase 8 domain containing 2)
- GPNMB (glycoprotein nmb)
- GSTM3 (glutathione S-transferase mu 3)
- HOXC6 (homeobox C6)
- HTRA1 (HtrA serine peptidase 1)
- LAMA2 (laminin subunit alpha 2)
- MEIS2 (Meis homeobox 2)
- MGP (matrix Gla protein)
- NPY1R (neuropeptide Y receptor Y1)
- NT5E (5'-nucleotidase ecto)
- OGN (osteoglycin)
- OLFML1 (olfactomedin like 1)
- OMD (osteomodulin)
- PCDH9 (protocadherin 9)
- PCOLCE2 (procollagen C-endopeptidase enhancer 2)
- PDE4DIP (phosphodiesterase 4D interacting protein)
- PDGFD (platelet derived growth factor D)
- PDGFRA (platelet derived growth factor receptor alpha)
- PDGFRL (platelet derived growth factor receptor like)
- PDLIM3 (PDZ and LIM domain 3)
- PLA2G4A (phospholipase A2 group IVA)
- PPP4R2 (protein phosphatase 4 regulatory subunit 2)
- PRRX1 (paired related homeobox 1)
- PTGIS (prostaglandin I2 synthase)
- PTPN13 (protein tyrosine phosphatase non-receptor type 13)
- RNASE4 (ribonuclease A family member 4)
- ROBO1 (roundabout guidance receptor 1)
- SDC2 (syndecan 2)
- SEMA3C (semaphorin 3C)
- SGCE (sarcoglycan epsilon)
- SLIT2 (slit guidance ligand 2)
- SPOCK1 (SPARC (osteonectin), cwcv and kazal like domains proteoglycan 1)
- SVEP1 (sushi, von Willebrand factor type A, EGF and pentraxin domain containing 1)
- TNXA (tenascin XA (pseudogene))
- TNXB (tenascin XB)
- TSPAN8 (tetraspanin 8)
- WNT5A (Wnt family member 5A)

Study: PMC2806370
